Factor: MCM7 (minichromosome maintenance complex component 7) (part 1 of 5)
Species: Homo sapiens
Database: GTRD 20.06
Method: at least one ChIP-seq meta-cluster of the factor in the promoter, -1000 to +100 bp from the transcription start site

Bound genes (12748):
7SK, A1BG, A2ML1, A4GALT, AAAS, AACS, AACSP1, AADAC, AAK1, AAMDC, AAMP, AANAT, AAR2, AARS2, AASDH, ABAT, ABCA11P, ABCA15P, ABCA17P, ABCA4, ABCA7, ABCA8, ABCA9, ABCB10, ABCB6,
ABCB9, ABCC1, ABCC10, ABCC11, ABCC12, ABCC3, ABCC4, ABCC5, ABCC8, ABCD3, ABCD4, ABCE1, ABCF1, ABCF2, ABHD1, ABHD10, ABHD12, ABHD14A, ABHD14A-ACY1, ABHD14B, ABHD16A, ABHD17A, ABHD17B, ABHD17C, ABHD2,
ABHD3, ABHD4, ABHD5, ABHD6, ABHD8, ABI1, ABL2, ABLIM3, ABR, ABTB1, ABTB3, AC002056.2, AC002091.1, AC002128.1, AC002310.4, AC002375.1, AC002384.1, AC002470.1, AC002511.2, AC002550.1, AC003043.1, AC003092.1, AC003666.1, AC003973.1, AC003991.1,
AC004080.1, AC004223.4, AC004233.3, AC004241.4, AC004584.3, AC004754.1, AC004801.3, AC004825.2, AC004839.2, AC004870.4, AC004882.2, AC005009.1, AC005072.1, AC005224.1, AC005261.3, AC005303.1, AC005304.3, AC005323.1, AC005342.1, AC005342.2, AC005344.1, AC005520.5, AC005544.1, AC005580.1, AC005606.2,
AC005722.4, AC005726.1, AC005746.1, AC005746.2, AC005774.2, AC005785.1, AC005828.4, AC005845.1, AC005899.1, AC005901.1, AC005921.2, AC005999.1, AC006013.1, AC006058.3, AC006064.1, AC006111.1, AC006115.1, AC006116.7, AC006148.1, AC006159.2, AC006205.1, AC006237.1, AC006262.3, AC006296.1, AC006357.1,
AC006435.3, AC006441.3, AC006449.1, AC006449.2, AC006450.2, AC006538.3, AC006960.2, AC006974.2, AC007029.1, AC007220.1, AC007228.2, AC007250.1, AC007314.1, AC007342.5, AC007389.5, AC007403.1, AC007405.2, AC007405.3, AC007406.1, AC007423.1, AC007527.1, AC007527.2, AC007557.1, AC007563.2, AC007608.2,
AC007620.3, AC007637.1, AC007638.1, AC007786.3, AC007787.1, AC007795.1, AC007834.1, AC007881.2, AC007950.2, AC007993.2, AC008026.3, AC008125.1, AC008147.1, AC008443.3, AC008456.1, AC008494.3, AC008572.1, AC008592.2, AC008632.1, AC008635.1, AC008667.3, AC008667.4, AC008735.1, AC008736.2, AC008738.2,
AC008742.1, AC008758.2, AC008760.2, AC008763.1, AC008869.1, AC008870.1, AC008875.1, AC008878.3, AC008878.4, AC008895.1, AC008897.2, AC008945.1, AC008992.1, AC009041.1, AC009061.1, AC009097.4, AC009126.1, AC009133.2, AC009145.3, AC009159.2, AC009163.7, AC009269.3, AC009292.2, AC009403.2, AC009486.1,
AC009487.1, AC009487.3, AC009495.3, AC009505.1, AC009509.4, AC009511.2, AC009542.1, AC009560.1, AC009630.3, AC009948.2, AC009961.1, AC010139.1, AC010145.1, AC010163.1, AC010163.2, AC010207.1, AC010266.2, AC010271.2, AC010280.3, AC010320.1, AC010320.3, AC010387.1, AC010445.1, AC010463.2, AC010542.2,
AC010542.5, AC010719.1, AC010761.4, AC010997.2, AC010997.3, AC011120.1, AC011333.1, AC011373.1, AC011396.1, AC011410.1, AC011445.1, AC011456.1, AC011466.3, AC011481.1, AC011483.1, AC011491.3, AC011510.1, AC011595.2, AC011676.4, AC011726.3, AC011773.1, AC011824.1, AC011939.3, AC012038.1, AC012313.7,
AC012313.9, AC012339.1, AC012358.3, AC012464.2, AC012513.1, AC012560.1, AC012574.1, AC012615.4, AC012676.3, AC013394.1, AC013451.2, AC013565.3, AC013644.1, AC013652.2, AC013714.1, AC013799.1, AC015688.6, AC015712.1, AC015722.2, AC015727.1, AC015795.1, AC015802.1, AC015813.4, AC015909.3, AC015912.3,
AC015917.2, AC015936.2, AC016027.1, AC016027.3, AC016168.1, AC016396.2, AC016405.1, AC016700.3, AC016735.1, AC016738.1, AC016813.1, AC016903.1, AC016957.2, AC016999.1, AC017006.1, AC017053.1, AC017083.1, AC018521.7, AC018541.1, AC018552.3, AC018553.1, AC018558.1, AC018607.1, AC018653.3, AC018695.4,
AC018752.1, AC018761.2, AC018761.4, AC018766.1, AC018814.1, AC018878.1, AC018926.2, AC018953.1, AC019131.1, AC019209.1, AC019257.2, AC019349.1, AC020558.1, AC020612.3, AC020656.1, AC020658.2, AC020658.3, AC020658.5, AC020910.5, AC020922.3, AC020978.7, AC020980.1, AC021242.3, AC021491.1, AC021594.2,
AC021739.5, AC022034.3, AC022079.2, AC022113.1, AC022144.1, AC022148.1, AC022182.1, AC022182.2, AC022367.1, AC022447.3, AC022509.3, AC022558.2, AC022903.1, AC022916.1, AC022929.2, AC023034.1, AC023300.1, AC023347.1, AC023509.3, AC023632.5, AC023632.6, AC023790.2, AC023794.5, AC023813.1, AC023983.2,
AC024132.2, AC024575.1, AC024610.2, AC024614.1, AC025038.1, AC025171.5, AC025178.1, AC025262.1, AC025265.2, AC025265.3, AC025284.1, AC025465.4, AC025580.3, AC025627.1, AC025766.1, AC025810.1, AC026333.4, AC026391.1, AC026469.1, AC026583.1, AC026688.2, AC026726.1, AC026741.1, AC026785.2, AC026787.1,
AC026790.1, AC027088.2, AC027287.2, AC027343.1, AC027601.3, AC027682.2, AC027682.3, AC027682.6, AC027688.1, AC027779.1, AC034102.6, AC034102.7, AC034187.1, AC034206.1, AC034223.1, AC034223.2, AC034238.3, AC034245.1, AC036101.1, AC039056.1, AC040169.3, AC044802.2, AC044849.1, AC046195.2, AC048341.2,
AC051619.7, AC053503.4, AC053503.5, AC055736.1, AC055811.3, AC058791.1, AC062032.1, AC064801.1, AC064805.1, AC067750.1, AC067930.1, AC067930.3, AC067960.1, AC067969.2, AC068025.2, AC068295.1, AC068389.1, AC068389.2, AC068473.2, AC068473.5, AC068580.1, AC068724.1, AC068790.4, AC068831.6, AC068898.1,
AC069234.1, AC072062.1, AC073046.1, AC073094.1, AC073283.2, AC073314.1, AC073333.1, AC073389.1, AC073429.2, AC073486.1, AC073578.2, AC073610.2, AC073626.1, AC073655.1, AC073657.1, AC074011.1, AC074050.2, AC074099.1, AC074194.1, AC074212.1, AC076968.1, AC078788.2, AC078846.1, AC078852.2, AC078880.4,
AC079015.1, AC079193.2, AC079305.1, AC079305.3, AC079354.2, AC079384.1, AC079447.1, AC079610.1, AC079790.1, AC079801.1, AC084782.1, AC087164.1, AC087222.1, AC087239.1, AC087280.2, AC087284.1, AC087289.5, AC087439.2, AC087521.1, AC089999.2, AC090115.1, AC090229.1, AC090503.1, AC090517.2, AC090589.2,
AC090607.4, AC090617.2, AC090630.1, AC090791.1, AC090826.2, AC090844.2, AC091045.1, AC091053.2, AC091062.1, AC091133.3, AC091151.1, AC091153.2, AC091163.1, AC091167.5, AC091179.1, AC091180.3, AC091212.1, AC091271.1, AC091544.4, AC091564.2, AC091564.3, AC091588.1, AC091736.1, AC091885.2, AC091932.1,
AC091946.1, AC092132.1, AC092162.2, AC092332.1, AC092422.1, AC092447.8, AC092634.4, AC092675.1, AC092720.1, AC092802.2, AC092807.3, AC092811.1, AC093010.3, AC093072.1, AC093152.1, AC093249.2, AC093277.1, AC093503.1, AC093591.2, AC093620.1, AC093677.2, AC093732.2, AC093799.1, AC093904.1, AC094104.2,
AC094105.1, AC095057.3, AC096559.1, AC096586.2, AC096649.1, AC096920.1, AC097372.1, AC097634.2, AC099329.2, AC099344.2, AC099518.6, AC099550.1, AC099552.3, AC099681.2, AC100778.1, AC100786.2, AC100791.2, AC100801.1, AC100803.3, AC103591.3, AC103724.3, AC103855.3, AC103996.3, AC104002.3, AC104119.1,
AC104123.1, AC104129.1, AC104237.2, AC104237.3, AC104365.2, AC104461.1, AC104532.2, AC104564.3, AC104662.2, AC104664.1, AC104758.4, AC104794.4, AC104985.2, AC105020.6, AC105105.2, AC105219.2, AC105265.4, AC105271.1, AC105389.1, AC105393.2, AC105935.1, AC106028.4, AC106028.5, AC106037.2, AC106729.1,
AC106744.1, AC106799.1, AC106872.9, AC106886.3, AC107373.2, AC107375.1, AC107398.2, AC108142.1, AC108488.1, AC109460.1, AC109464.1, AC110288.1, AC110760.1, AC110769.1, AC110769.2, AC111170.2, AC112176.1, AC112242.1, AC112721.2, AC113133.1, AC113137.1, AC113192.1, AC113355.1, AC113391.1, AC113398.2,
AC113418.1, AC113615.1, AC114271.1, AC114489.1, AC114956.1, AC114956.3, AC116003.3, AC116348.1, AC116366.1, AC117383.1, AC117394.2, AC117945.1, AC118553.1, AC118755.1, AC119424.1, AC120114.2, AC120498.6, AC122688.2, AC122694.1, AC124066.1, AC124067.4, AC124319.1, AC125494.1, AC125603.4, AC125613.1,
AC126696.1, AC126768.1, AC126768.2, AC126773.3, AC126773.6, AC127024.2, AC127459.1, AC127496.4, AC130343.2, AC131211.1, AC131212.1, AC134043.2, AC134349.1, AC134508.1, AC134772.1, AC135012.1, AC135048.2, AC135050.5, AC135050.6, AC135178.2, AC135178.4, AC135782.2, AC136475.3, AC136475.5, AC136475.7,
AC137590.1, AC137630.2, AC137630.4, AC137834.2, AC138512.1, AC138761.4, AC138956.2, AC139100.2, AC139530.3, AC139887.3, AC142472.1, AC145285.6, AC147651.3, AC148477.4, AC217774.2, AC233701.1, AC233992.3, AC241644.3, AC242988.1, AC243312.1, AC243585.2, AC243961.1, AC243965.2, AC243967.3, AC244100.2,
AC244100.4, AC245052.1, AC245164.1, AC245519.1, AC245884.1, AC245884.9, AC246787.2, ACAA1, ACAA2, ACACA, ACACB, ACAD11, ACADS, ACADSB, ACADVL, ACAP1, ACAP2, ACAT1, ACBD4, ACCS, ACD, ACE, ACE2, ACHE, ACIN1,
ACKR1, ACKR2, ACKR5, ACO1, ACOD1, ACOT11, ACOT7, ACOX1, ACOXL, ACP1, ACP2, ACP5, ACP7, ACR, ACRBP, ACRV1, ACSBG1, ACSBG2, ACSF2, ACSL1, ACSL6, ACSM1, ACSM3, ACSS2, ACTB,
ACTBP12, ACTC1, ACTG1P14, ACTG1P15, ACTG1P25, ACTG2, ACTL10, ACTL6A, ACTL9, ACTMAP, ACTN1, ACTN1-DT, ACTN4, ACTR1B, ACTR3, ACTR3C, ACTR8, ACVR1, ACVR1B, ACVR2B, ACVR2B-AS1, ACVRL1, ACYP1, ADA, ADA2,
ADAD2, ADAM10, ADAM15, ADAM28, ADAM30, ADAM32, ADAM33, ADAM5, ADAMTS1, ADAMTS10, ADAMTS16, ADAMTS16-AS1, ADAMTS17, ADAMTS18, ADAMTS2, ADAMTS3, ADAMTS4, ADAMTS5, ADAMTS6, ADAMTS7, ADAMTS7P3, ADAMTS9, ADAMTS9-AS2, ADAMTSL1, ADAMTSL2,
ADAMTSL3, ADAMTSL5, ADAP1, ADAR, ADARB2-AS1, ADAT1, ADAT2, ADCY1, ADCY2, ADCY4, ADCY5, ADCY6-DT, ADCY7, ADCY8, ADCYAP1, ADCYAP1R1, ADD1, ADD3, ADD3-AS1, ADGRA3, ADGRB1, ADGRB2, ADGRB3, ADGRD1, ADGRD2,
ADGRE2, ADGRE3, ADGRE5, ADGRF1, ADGRF4, ADGRF5P1, ADGRG1, ADGRG2, ADGRG3, ADGRG7, ADGRL1, ADGRL1-AS1, ADGRL2, ADGRV1, ADH5, ADHFE1, ADISSP, ADK, ADM, ADM5, ADNP, ADNP-AS1, ADO, ADORA1, ADORA2A,
ADORA2B, ADORA3, ADPGK, ADPGK-AS1, ADPRM, ADRA1A, ADRA1B, ADRM1, ADSL, ADSS1, ADTRP, AEBP1, AEBP2, AF001550.1, AF064860.2, AF067845.4, AF106564.1, AF124730.1, AF186192.1, AF213884.3, AF287957.1, AFAP1L1, AFAP1L2, AFDN, AFF3,
AFF4, AFF4-DT, AFG3L1P, AFG3L2, AFMID, AFTPH, AGAP1, AGAP1-IT1, AGAP2, AGAP3, AGBL2, AGBL4-IT1, AGBL5, AGFG2, AGK, AGK-DT, AGL, AGO1, AGO2, AGO3, AGPAT1, AGPAT2, AGPAT3, AGPAT4, AGPAT4-IT1,
AGPAT5, AGPS, AGPS-DT, AGRN, AGT, AGTR1, AGTRAP, AGXT, AHCY, AHCYL1, AHCYL2, AHDC1, AHI1, AHI1-DT, AHNAK, AHRR, AHSA1, AIDA, AIF1, AIF1L, AIFM3, AIG1P1, AIM2, AIMP1, AIMP2,
AIP, AIRE, AIRIM, AJAP1, AK1, AK2, AK4, AK5, AK6, AK8, AK9, AKAP1, AKAP1-DT, AKAP11, AKAP12, AKAP13, AKAP2, AKAP8, AKAP8L, AKAP8P1, AKAP9, AKIP1, AKIRIN1, AKIRIN2, AKNA,
AKR1A1, AKR1B1, AKR1E2, AKT1, AKT2, AKT3-IT1, AL008582.1, AL008636.1, AL008638.3, AL008719.1, AL008733.1, AL020994.1, AL020994.3, AL020996.1, AL021393.1, AL021707.3, AL021707.5, AL021878.2, AL022396.1, AL023803.3, AL031118.1, AL031587.4, AL031651.2, AL031665.2, AL031668.1,
AL031674.1, AL031705.1, AL031710.2, AL031848.2, AL031985.3, AL033528.2, AL034550.1, AL035078.3, AL035404.2, AL035420.1, AL035420.3, AL035696.1, AL049536.1, AL049541.1, AL049541.2, AL049569.1, AL049597.2, AL049612.1, AL049780.2, AL050402.1, AL078604.2, AL096701.3, AL096814.1, AL109614.1, AL109811.4,
AL109838.1, AL117378.1, AL118508.2, AL118558.3, AL121760.1, AL121761.1, AL121829.2, AL121944.1, AL121987.1, AL121992.2, AL132642.1, AL132655.2, AL132712.2, AL132796.2, AL132855.1, AL133216.1, AL133268.3, AL133355.1, AL133372.2, AL133387.2, AL133467.4, AL133553.1, AL135818.1, AL136099.1, AL136221.1,
AL136295.2, AL136964.1, AL136982.2, AL136982.7, AL136985.1, AL137009.1, AL137026.1, AL137078.1, AL137246.2, AL137798.1, AL137856.1, AL138762.1, AL138812.1, AL138831.1, AL138831.2, AL138900.2, AL138966.2, AL138995.1, AL139130.1, AL139142.1, AL139161.1, AL139246.1, AL139254.1, AL139286.2, AL139288.1,
AL139317.1, AL139412.1, AL139424.1, AL157373.2, AL157392.4, AL157904.1, AL157931.2, AL157938.2, AL158151.4, AL158835.2, AL160313.1, AL160408.4, AL160408.5, AL161638.1, AL161668.4, AL161757.2, AL161891.1, AL161908.2, AL161937.1, AL162171.1, AL162258.2, AL162391.1, AL162426.1, AL162431.1, AL162497.1,
AL162724.1, AL353150.1, AL353152.1, AL353622.2, AL353651.2, AL353658.2, AL353708.1, AL353803.2, AL354694.1, AL354836.1, AL354872.2, AL354977.1, AL355076.2, AL355095.1, AL355306.2, AL355310.3, AL355312.2, AL355472.2, AL355472.3, AL355482.1, AL355483.1, AL355581.1, AL356310.1, AL356441.1, AL356652.1,
AL357052.1, AL357054.3, AL357873.1, AL357874.2, AL357936.1, AL358072.1, AL358115.1, AL358779.1, AL359711.2, AL359962.1, AL360012.1, AL360181.2, AL360182.2, AL365181.3, AL365295.1, AL390195.2, AL390760.1, AL390778.2, AL390786.1, AL390856.1, AL390866.1, AL391119.1, AL391422.2, AL392046.1, AL392172.1,
AL442128.2, AL445123.1, AL445193.2, AL445218.1, AL445248.1, AL445423.1, AL445471.2, AL445490.1, AL445493.3, AL449043.1, AL449423.1, AL450267.1, AL450306.1, AL451048.1, AL451067.1, AL451081.1, AL499627.2, AL512274.1, AL512598.1, AL512604.3, AL512649.2, AL512785.1, AL513211.1, AL513285.1, AL513324.1,
AL513327.1, AL513523.3, AL513542.1, AL583722.1, AL583803.1, AL583810.1, AL583852.1, AL589684.1, AL589739.1, AL589765.5, AL589765.7, AL589923.1, AL589935.1, AL590438.1, AL590483.1, AL590490.1, AL591623.1, AL592166.1, AL592211.1, AL592402.1, AL592494.1, AL592494.2, AL596087.3, AL596188.1, AL603840.1,
AL606468.1, AL606970.1, AL606970.2, AL645608.1, AL645608.2, AL645608.4, AL645608.8, AL662797.1, AL662844.3, AL683887.1, AL691403.2, AL731555.1, AL732323.1, AL807752.2, AL807752.3, AL928921.1, ALAD, ALAS2, ALCAM, ALDH16A1, ALDH1A2, ALDH1A3, ALDH1B1, ALDH1L1, ALDH3A1,
ALDH3B1, ALDH3B2, ALDH4A1, ALDH6A1, ALDH7A1, ALDH9A1, ALDOA, ALDOB, ALDOC, ALG13, ALG1L10P, ALG1L2, ALG1L3P, ALG6, ALK, ALKBH3, ALKBH4, ALKBH6, ALKBH7, ALOX12, ALOX12B, ALOX15, ALOX5, ALOXE3, ALPL,
ALPP, ALX1, AMACR, AMBP, AMDHD1, AMDHD2, AMFR, AMHR2, AMIGO1, AMIGO2, AMMECR1, AMMECR1L, AMN, AMN1, AMN1-AS1, AMOT, AMOTL1, AMPD1, AMPD2, AMPD3, AMPH, AMY2B, AMZ2P1, ANAPC1, ANAPC10,
ANAPC15, ANAPC2, ANAPC5, ANGEL2, ANGPTL2, ANGPTL6, ANGPTL7, ANGPTL8, ANK2, ANK3, ANKAR, ANKFN1, ANKH, ANKHD1, ANKHD1-DT, ANKHD1-EIF4EBP3, ANKIB1, ANKMY1, ANKRA2, ANKRD10, ANKRD11-AS3, ANKRD11-DT, ANKRD13A, ANKRD13B, ANKRD13C-DT,
ANKRD13D, ANKRD17, ANKRD17-DT, ANKRD24, ANKRD27, ANKRD28, ANKRD31, ANKRD33B, ANKRD33BP1, ANKRD36, ANKRD40CL, ANKRD46, ANKRD49, ANKRD50, ANKRD52, ANKRD53, ANKRD54, ANKRD6, ANKRD65, ANKS1B, ANKS3, ANKZF1, ANLN, ANO1, ANO10,
ANO2, ANO4, ANO9, ANP32A, ANP32B, ANP32E, ANPEP, ANTXR1, ANXA2R, ANXA4, ANXA6, AOAH, AOC1, AOC3, AOC4P, AOPEP, AOX1, AOX2P, AP000302.1, AP000432.1, AP000439.3, AP000721.2, AP000722.1, AP000777.2, AP000785.1,
AP000879.1, AP000892.1, AP000894.4, AP000915.2, AP000997.2, AP001007.2, AP001011.1, AP001062.2, AP001107.2, AP001107.3, AP001107.4, AP001160.2, AP001198.2, AP001363.2, AP001412.1, AP001437.1, AP001439.1, AP001496.1, AP001610.3, AP001628.1, AP001972.4, AP001978.1, AP002340.1, AP002383.2, AP002433.1,
AP002815.1, AP003119.1, AP003419.2, AP003419.3, AP003498.1, AP003555.1, AP005131.2, AP005136.3, AP006287.2, AP006333.1, AP006748.1, AP1B1P1, AP1G1, AP1G2, AP1M2, AP1S2, AP2A1, AP2A2, AP2B1, AP2S1, AP3B1, AP3B2, AP3D1, AP3M2, AP3S2,
AP4B1, AP4E1, AP4M1, AP4S1, AP5M1, AP5S1, APBA2, APBA3, APBB2, APBB3, APC, APCS, APEH, APH1A, APH1B, API5, APIP, APLN, APLNR, APLP1, APLP2, APOA2, APOA5, APOBEC3A, APOBEC3B,
APOBEC3G, APOC1P1, APOC2, APOC3, APOC4, APOL1, APOL2, APOLTP, APP, APP-DT, APPL2, APTR, APTX, AQP1, AQP2, AQP3, AQP4, AQP5, AQP5-AS1, AQP7, AQP7B, AQR, ARAF, ARAP1, ARAP1-AS2,
ARAP3, ARC, ARF1, ARF3, ARF4, ARF5, ARF6, ARFGAP2, ARFGEF1, ARFGEF1-DT, ARFGEF2, ARFIP1, ARFIP2, ARFRP1, ARG1, ARG2, ARGLU1, ARHGAP1, ARHGAP15, ARHGAP17, ARHGAP20, ARHGAP21, ARHGAP22, ARHGAP23, ARHGAP24,
ARHGAP25, ARHGAP26, ARHGAP28, ARHGAP29-AS1, ARHGAP31, ARHGAP33, ARHGAP36, ARHGAP42, ARHGAP44, ARHGAP44-AS1, ARHGAP45, ARHGAP5, ARHGAP9, ARHGDIA, ARHGDIG, ARHGEF1, ARHGEF10, ARHGEF10L, ARHGEF11, ARHGEF15, ARHGEF16, ARHGEF17, ARHGEF18, ARHGEF19, ARHGEF2,
ARHGEF25, ARHGEF3, ARHGEF33, ARHGEF37, ARHGEF4, ARHGEF40, ARHGEF5, ARHGEF7, ARHGEF9, ARID1A, ARID1B, ARID3A, ARID3C, ARID4A, ARIH1, ARK2C, ARK2N, ARL2BPP10, ARL2BPP5, ARL4A, ARL6IP4, ARL6IP6, ARL8B, ARLNC1, ARMC5,
ARMC6, ARMC7, ARMC8, ARMC9, ARMCX2, ARMCX4, ARMH3, ARMH4, ARMS2, ARPC1A, ARPC1B, ARPC5L, ARPIN, ARPIN-AP3S2, ARPP21, ARRB1, ARRB2, ARRDC1, ARRDC1-AS1, ARRDC3, ARRDC3-AS1, ARSA, ARSJ, ART5, ARTN,
ARV1, ARVCF, ARX, ASAH1, ASAH2B, ASAP1, ASAP3, ASB10, ASB2, ASB7, ASCL3, ASF1B, ASH1L, ASIC1, ASIC2, ASIC3, ASIC4, ASIP, ASNS, ASPDH, ASPG, ASPM, ASPNAT, ASRGL1, ASS1,
ASS1P7, ASTL, ASTN2, ATAD1, ATAD2, ATAD3A, ATAD3B, ATAD3C, ATAT1, ATF1, ATF4, ATF5, ATF6, ATF6-DT, ATF6B, ATF7, ATF7-NPFF, ATF7IP, ATF7IP2, ATG10, ATG12, ATG13, ATG16L2, ATG2B, ATG4C,
ATG7, ATG9B, ATL2, ATN1, ATOH8, ATOSA, ATOSB, ATP10B, ATP11A, ATP11B, ATP13A1, ATP13A2, ATP13A3, ATP13A4, ATP13A5, ATP1A1, ATP1A2, ATP1A3, ATP1A4, ATP2A1-AS1, ATP2A2, ATP2A3, ATP2B1, ATP2B2, ATP2B3,
ATP2C2, ATP4A, ATP5F1A, ATP5F1E, ATP5IF1, ATP5MC1, ATP5MC2, ATP5PD, ATP5PF, ATP6AP1, ATP6AP1-DT, ATP6V0A4, ATP6V0B, ATP6V1A, ATP6V1B1, ATP6V1B2, ATP6V1E2, ATP6V1G2, ATP6V1G2-DDX39B, ATP8B1, ATP8B2, ATP8B3, ATP8B4, ATP9B, ATPAF2,
ATPSCKMT, ATRNL1, ATXN2, ATXN2L, ATXN7, ATXN7L1, ATXN7L2, ATXN7L3, ATXN7L3-AS1, ATXN7L3B, ATXN8OS, AUH, AUNIP, AUP1, AURKA, AURKB, AURKC, AUTS2, AVL9, AVP, AVPR1B-DT, AVPR2, AXIN2, AXL, AZGP1,
AZI2, B2M, B3GALNT2, B3GALT6, B3GALT9, B3GNT7, B3GNT8, B3GNT9, B4GALNT1, B4GALNT3, B4GALT3, B4GALT7, B4GAT1-DT, B9D1, BABAM2, BACC1, BACE1, BACH1-IT1, BACH2, BAD, BAG1, BAG2, BAG3, BAHCC1, BAHD1,
BAIAP2, BAIAP2L2, BAIAP3, BANF1, BANP, BAP1, BARHL1, BASP1, BASP1-AS1, BATF, BATF2, BAZ1A, BAZ1B, BAZ2A, BBIP1, BBOF1, BBOX1, BBS1, BBS12, BBS2, BBS7-DT, BBS9, BBX, BCAM, BCAN,
BCAP29, BCAR1, BCAR3, BCAS1, BCAS3, BCAS4, BCAT1, BCKDHA, BCL11A, BCL2L1, BCL2L12, BCL2L12P1, BCL2L13, BCL2L14, BCL3, BCL7A, BCL7B, BCL7C, BCL9, BCL9L, BCOR, BCORL1, BCR, BCRP3, BCS1L,
BCYRN1, BDH1, BDKRB1, BDNF, BDNF-AS, BDP1, BEAN1, BEAN1-AS1, BECN1, BEGAIN, BEND3, BEND4, BEND5, BEST2, BEST3, BGLAP, BGN, BHLHE22, BHLHE40, BHLHE40-AS1, BHLHE41, BHMT2, BICD1, BICD2, BICDL1,
BICRA, BID, BIN3, BIVM, BKGD, BLACE, BLCAP, BLM, BLMH, BLNK, BLOC1S1, BLOC1S2, BLOC1S3, BLTP2, BLVRA, BMAL1, BMF, BMI1, BMP1, BMP2, BMP2K, BMP2K-DT, BMP4, BMP7, BMP8A,
BMPR1A, BMS1, BNC2, BNIP3P1, BNIPL, BOC, BOD1, BOD1L1, BOLA1, BOLL, BOP1, BORA, BORCS5, BORCS8, BPGM, BPI, BPIFA2, BPIFB2, BPIFB9P, BPNT1, BPNT2, BPTF, BRAF, BRAP, BRAT1,
BRCA1, BRCA2, BRD10, BRD2, BRD3, BRD4, BRD8, BRD9, BRF1, BRI3, BRINP2, BRINP3, BRINP3-DT, BRIP1, BRMS1, BRMS1L, BROX, BRPF1, BRPF3, BRSK1, BRSK2, BRWD1, BRWD1P3, BSDC1, BSN-DT,
BSPRY, BST1, BTBD19, BTBD2, BTBD7, BTBD7P2, BTBD9, BTC, BTD, BTG1, BTG2, BTG2-DT, BTN2A2, BTN2A3P, BTNL12P, BTRC, BUB3, BUD23, BUD31, BX072579.1, BX322234.2, BX322557.1, BX323046.1, BX470209.1, BX546450.1,
BX890604.1, BZW1, BZW1-AS1, C10orf95-AS1, C11orf21, C11orf24, C11orf52, C11orf58, C11orf68, C12orf42, C12orf60, C12orf76, C13orf46, C14orf119, C14orf180, C15orf40, C15orf61, C15orf62, C16orf46, C16orf78, C16orf95, C17orf100, C17orf113, C17orf114, C17orf47,
C17orf75, C18orf54, C19orf12, C19orf38, C19orf44, C19orf81, C1orf122, C1orf167, C1orf198, C1orf210, C1orf216, C1orf226, C1orf35, C1orf50, C1orf53, C1orf54, C1QA, C1QBP, C1QL1, C1QL4, C1QTNF1, C1QTNF12, C1QTNF2, C1QTNF3, C1QTNF4,
C1QTNF6, C1R, C1RL, C1RL-AS1, C1S, C20orf141, C20orf144, C20orf204, C20orf96, C2CD2, C2CD3, C2CD5, C2orf15, C2orf42, C2orf72, C2orf76, C2orf92, C3, C3orf18, C3orf38, C3orf70, C3orf80, C4orf33, C5, C5orf15,
C5orf24, C5orf34, C5orf47, C5orf63, C6orf120, C6orf141, C7, C7orf25, C7orf33, C8G, C8orf33, C8orf34, C8orf34-AS1, C8orf44, C8orf58, C8orf74, C8orf90, C9, C9orf152, C9orf50, C9orf85, CA1, CA10, CA11, CA12,
CA13, CA14, CA4, CA5A, CA5BP1, CA9, CABIN1, CABLES2, CABP1, CABP1-DT, CABP2, CABP4, CABP5, CABP7, CABP7-DT, CACFD1, CACHD1, CACNA1A, CACNA1D, CACNA1E, CACNA1F, CACNA1G, CACNA1S, CACNA2D1, CACNA2D4,
CACNB3, CACNG4, CACNG5, CACNG8, CACTIN, CACTIN-AS1, CACUL1, CACYBP, CAD, CADM1, CADM4, CADPS, CALB1, CALCB, CALCOCO1, CALCOCO2, CALCR, CALHM1, CALHM4, CALM2, CALM3, CALML4, CALML6, CALN1, CALR,
CALU, CALY, CAMK1, CAMK1G, CAMK2A, CAMK2B, CAMK2D, CAMK2G, CAMK2N1, CAMKK1, CAMKK2, CAMKMT, CAMKV, CAMSAP3, CAMTA1, CAMTA2, CAND1, CANT1, CANX, CAP1, CAP2P1, CAPG, CAPN1, CAPN1-AS1, CAPN10,
CAPN12, CAPN13, CAPN2, CAPN3, CAPN5, CAPN8, CAPRIN2, CAPS2, CAPZA1, CARD11, CARD14, CARF, CARMIL3, CARS2, CASC16, CASC18, CASC23, CASC3, CASC8, CASKIN1, CASKIN2, CASP10, CASP7, CASP8, CASQ1,
CASS4, CAST, CASZ1, CAT, CATSPER2, CATSPER2P1, CATSPERB, CATSPERD, CATSPERE, CATSPERG, CATSPERT, CATSPERZ, CAV1, CAV2, CAV2-DT, CAVIN1, CAVIN3, CBFA2T2, CBFB, CBL, CBLC, CBLIF, CBLN3, CBR1, CBR3-AS1,
CBX3, CBX3P2, CBX4, CBX5, CBX7, CBX8, CBY1, CBY2, CC2D1A, CCAR2, CCBE1, CCDC106, CCDC107, CCDC117, CCDC120, CCDC124, CCDC126, CCDC127, CCDC136, CCDC137, CCDC144NL, CCDC154, CCDC157, CCDC159, CCDC162P,
CCDC169, CCDC169-SOHLH2, CCDC171, CCDC172, CCDC18, CCDC181, CCDC183, CCDC187, CCDC190, CCDC24, CCDC25, CCDC28B, CCDC30, CCDC33, CCDC34, CCDC38, CCDC40, CCDC43, CCDC51, CCDC54, CCDC57, CCDC69, CCDC71, CCDC73, CCDC74BP1,
CCDC77, CCDC80, CCDC81, CCDC82, CCDC83, CCDC88A, CCDC88B, CCDC88C, CCDC9, CCDC91, CCDC92B, CCDC97, CCDC9B, CCHCR1, CCKBR, CCL1, CCL16, CCL17, CCL18, CCL19, CCL2, CCL22, CCL28, CCL5, CCN3,
CCN6, CCNB1, CCNB3P1, CCNC, CCND1, CCND3, CCNDBP1, CCNE1, CCNE2, CCNI, CCNI2, CCNL1, CCNO, CCNO-DT, CCNQ, CCNT1, CCNT2, CCNYL1, CCPG1, CCR10, CCR5, CCT5, CCT6A, CCT6B, CCT6P2,
CCT7, CD101, CD101-AS1, CD151, CD163L1, CD164, CD164L2, CD19, CD1C, CD1D, CD22, CD247, CD276, CD320, CD33, CD3E, CD40, CD44, CD44-DT, CD47, CD58, CD6, CD63, CD63-AS1, CD68,
CD7, CD72, CD74, CD79B, CD80, CD81, CD81-AS1, CD82, CD83, CD86, CD8A, CD9, CD96, CD99L2, CDC14A, CDC16, CDC20, CDC20B, CDC23, CDC25A, CDC25B, CDC25C, CDC27, CDC37, CDC37L1,
CDC37L1-DT, CDC42BPA, CDC42BPB, CDC42BPG, CDC42EP3, CDC42EP4, CDC42EP5, CDC42SE1, CDC50A, CDC6, CDC7, CDC73, CDCA2, CDCA3, CDCA4, CDCA7L, CDCA8, CDH1, CDH10, CDH11, CDH12, CDH13, CDH18, CDH22, CDH23,
CDH4, CDH4-AS1, CDH4-AS2, CDH6, CDH8, CDH9, CDHR1, CDHR2, CDHR3, CDHR5, CDIN1, CDIP1, CDIPT, CDIPTOSP, CDK12, CDK13, CDK14, CDK18, CDK19, CDK2AP1, CDK3, CDK5, CDK5R1, CDK5RAP2, CDK5RAP3,
CDK6, CDK8P1, CDKL1, CDKL3, CDKL5, CDKN2A, CDKN2B-AS1, CDKN2C, CDPF1, CDRT4, CEACAM1, CEACAM16, CEACAM19, CEACAM20, CEACAM3, CEBPB-AS1, CEBPG, CECR2, CEDORA, CELA3B, CELF2, CELF3, CELF4, CELF5, CELF6,
CELSR1, CELSR2, CELSR3, CENATAC, CENPA, CENPCP1, CENPF, CENPH, CENPL, CENPM, CENPP, CENPS-CORT, CENPT, CEP104, CEP112, CEP120, CEP126, CEP131, CEP152, CEP164, CEP170, CEP170B, CEP250, CEP290, CEP295,
CEP41, CEP43, CEP44, CEP57, CEP57L1, CEP68, CEP70, CEP72, CEP76, CEP78, CEP85L, CEP89, CEP95, CERCAM, CERK, CERKL, CEROX1, CERS1, CERS2, CERS3, CERS4, CERS5, CERT1, CES2, CES3,
CES4A, CES5A, CETN2, CETN3, CETN3-AS1, CFAP100, CFAP184, CFAP184-OT1, CFAP210, CFAP221, CFAP276, CFAP298, CFAP300, CFAP410, CFAP418-AS1, CFAP43, CFAP45, CFAP46, CFAP58, CFAP58-DT, CFAP61, CFAP65, CFAP65-AS1, CFAP68, CFAP69,
CFAP73, CFAP74, CFAP96, CFAP99, CFB, CFDP1, CFI, CFL1, CFL2, CGAS, CGB7, CGGBP1, CGN, CGREF1, CGRRF1, CH25H, CHAC1, CHAT, CHCHD6, CHD1, CHD2, CHD3, CHD4, CHD5, CHD7,
CHD8, CHD9, CHDH, CHEK2, CHFR, CHI3L1, CHI3L2, CHID1, CHIT1, CHKA, CHKB, CHKB-DT, CHL1-AS1, CHMP2A, CHMP5, CHN1, CHN2, CHODL, CHP1, CHPF, CHRAC1, CHRD, CHRDL1, CHRDL2, CHRM1,
CHRM1-AS1, CHRM3, CHRNA10, CHRNA2, CHRNA4, CHRNA5, CHRNA7, CHRNB1, CHST1, CHST10, CHST12, CHST13, CHST2, CHSY1, CHTF18, CHTF8, CHURC1, CHURC1-FNTB, CIAO2B, CIART, CIB2, CIB3, CIBAR1, CIBAR1-DT, CIC,
CICP21, CIDEA, CIDEB, CIDECP1, CIITA, CINP, CIPC, CIRBP, CIRBP-AS1, CISD2, CISD3, CISH, CITED2, CIZ1, CKB, CKMT2, CKMT2-AS1, CLASP2, CLASRP, CLBA1, CLCA4-AS1, CLCC1, CLCF1, CLCN2, CLCN3,
CLCN7, CLDN10-AS1, CLDN14, CLDN2, CLDN4, CLDN5, CLDN7, CLEC2D, CLEC3A, CLEC3B, CLEC4F, CLEC4OP, CLECL1P, CLIC1, CLIC5, CLINT1, CLIP1, CLIP2, CLIP3, CLK1, CLK2, CLK3, CLK4, CLMN, CLN3,
CLN6, CLN8, CLNS1A, CLOCK, CLPS, CLPTM1, CLPTM1L, CLSPN, CLSTN1, CLSTN2, CLSTN3, CLTB, CLTCL1, CLUHP3, CLUHP6, CLUL1, CLVS1, CMARR, CMC2, CMIP, CMKLR1, CMKLR2, CMTM1, CMTM2, CMTM5,
CMTM8, CMTR1, CNBD1, CNDP2, CNEP1R1, CNGA1, CNGA2, CNGA3, CNGB1, CNIH2, CNIH3, CNKSR1, CNKSR3, CNN1, CNN2, CNN3, CNNM2, CNNM3, CNNM4, CNOT1, CNOT10, CNOT12, CNOT2, CNOT3, CNOT6,
CNOT7, CNOT8, CNP, CNPY2, CNTD1, CNTN2, CNTN5, CNTNAP1, CNTNAP4, CNTRL, CNTROB, COA1, COA5, COA6, COASY, COG2, COG5, COIL, COL11A1, COL11A2, COL13A1, COL14A1, COL15A1, COL16A1, COL17A1,
COL18A1, COL1A1, COL1A2, COL20A1, COL21A1, COL22A1, COL27A1, COL2A1, COL4A1, COL4A2, COL4A6, COL5A1, COL5A2, COL5A3, COL7A1, COL8A2, COL9A1, COL9A3, COLEC11, COLGALT2, COMMD10, COMMD2, COMMD5, COMT, COP1,
COPA, COPB2-DT, COPE, COPG1, COPS3, COPS5, COPS7B, COPS8, COPS8-DT, COPS9, COPZ1, COPZ2, COQ10A, COQ10B, COQ4, COQ5, COQ6, COQ7, COQ7-DT, COQ8A, COQ8B, COQ9, CORO1A, CORO1B, CORO1C,
CORO2A, CORO6, CORO7, CORO7-PAM16, COSMOC, COTL1, COX10, COX10-DT, COX11, COX16, COX17, COX20, COX5BP2, COX6A1P7, COX6B1, COX6B1P7, COX6C, COX6CP5, COX7B2, COX7C, COX8A, COX8C, COXFA4, COXFA4L2, COXFA4P4
